Organism: Homo sapiens
Source: Gene Ontology annotations
Aspect: molecular function
Evidence codes: IBA biological aspect of ancestor; IPI physical interaction

Genes annotated directly (2):
- APLP1 (amyloid beta precursor like protein 1): enables, IPI with ADRA2C PMID:16531006; IBA
- ADRA2A (adrenoceptor alpha 2A): enables, IPI with ADRA2C PMID:16605244

GO term: alpha-2C adrenergic receptor binding
Binding to an alpha-2C adrenergic receptor.
Identifier: GO:0031696
Parent terms: is a adrenergic receptor binding
